A-427
Homo sapiens, Harmonizome dataset Klijn et al., Nat. Biotechnol., 2015 Cell Line Gene CNV Profiles

Set type: cell line
Association: gene-cell line associations by copy number variation of gene across cell lines
Measurement: copy number variation by microarray

High copy number (1642):
PRELID3A GLYCAM1 LACRT DCD PPP1R1A KLRD1 TMEM45A ANKRD33 TCF7L1 RNU6-26P OR56B4 CMSS1 FILIP1L COL8A1 MIR3921 LINC00973 CD86 CASR OR52N4 LINC00635 AFG3L2 ILDR1 DSG4 DSG1 KCNS3
MSGN1 NCKAP1L PDE1B DCBLD2 DSG3 OR5K4 OR5K3 ST3GAL6 ST3GAL6-AS1 OR5K1 OR5K2 CLDND1 GPR15 KRT80 KRT7 LINC02874 LINC00592 SRGAP2B PPIAL4A NBPF8 LOC730257 LINC00623 KLRC4-KLRK1 KLRK1 KLRC1
KLRC3 KLRC2 KLRC4 SLCO2A1 OR5H2 OR52N5 OR52N1 LINC00636 RNU7-1 ENO2 ATN1 C12orf57 LRRC23 CSTA MIX23 OR52N2 WDR5B FAM162A KPNA1 PARP9 DTX3L OR52E8 OR52E6 RUMY4 PPIAL4G
LINC01210 SOX14 GLIPR1L2 PTPN6 CPOX IFFO1 NOP2 CHD4 GAPDH PIANP LOC100127974 SCARNA11 ZNF384 ING4 LPAR5 ACRBP NCAPD2 PHB2 SCARNA12 MIR200C MIR141 LPCAT3 EMG1 CD9 OR10P1
ZIC4 LOC100507210 TTR IMPA2 OR2AP1 RETNLB ITGB5 UMPS MIR544B LOC100509764 KRT83 KRT86 KRT81 PHLDB2 C1S ABHD10 TBC1D23 CD4 OR52E4 PTMS MLF2 COPS7A CDC50CP OR56A1 VAMP1
MRPL51 TAPBPL SCARNA10 CDCA3 GNB3 USP5 P3H3 DSG2 C1R KCNC2 MUC13 GPR162 HOXC9 MIR196A2 HOXC10 HOXC8 MIR615 HOXC13-AS HOXC5 HOXC6 HOXC11 ITGA5 LOC100240735 HOTAIR LOC100240734
HOXC4 HOXC12 HOXC13 GTSF1 CAPS2 ZNF385A GLIPR1L1 LOC100652770 LAG3 LOC100288911 FAM161A SLC9A9 GDF7 HS1BP3 TPI1 OR6C76 OR6C70 OR6C2 KRR1 GLIPR1 ACTBL2 ZIC1 LOC440982 OR5H6 MC5R
OR5H14 OR5H1 OR6C4 PLEKHG6 TNFRSF1A MIR4459 ALG1L2 TRH ARVP6125 OR56A4 FAM86HP C1RL-AS1 C1RL RBP5 CACNA1C-IT3 CACNA1C-AS4 B4GALT6 COL6A4P2 RHOB FLJ12825 CLSTN3 HEG1 CD27 CD27-AS1 PFN1P2
CHMP1B CACNA1C RPL13P5 DSTNP2 SPSB2 SCNN1A AMOTL2 OR6C68 DIPK2A MPPE1 LOC646778 MC2R OR5H15 SNORA70B XPO1 LTBR ZNF519 DRD3 ZNF80 NTF3 BFSP2 TIGIT KY ACP3 TSPAN9
LOC100128253 ETV6 VWF ANO2 LOC653513 LOC100507560 KCNA5 TAGLN3 EHHADH-AS1 EHHADH CEP63 VAPA MIR4788 ANAPC13 ACVRL1 SLC15A2 TUBB6 SLC25A52 C18orf61 TRAT1 C3orf70 MIR5092 LRIG3 LOC100129223 PRMT8
MIR3920 TXNDC2 RHNO1 ITFG2 FKBP4 NRIP2 FOXM1 LOC283440 LOC100507424 LOC100288778 FAM138D CACNA1C-AS1 IQSEC3 PLSCR4 SLC6A12 DHX36 DSC1 DSC2 PLSCR2 LOC440981 CIDEA KCNA6 GALNT8 PLSCR1 MIR568
TEAD4 SLC9A9-AS1 AGTR1 GPR87 HELB LOC574538 MIR4494 CRIM1 ANKRD62 SDHDP1 SLC6A13 SDC1 B3GNT5 GPR149 P2RY13 ANKRD20A5P SPIRE1 TULP3 MED12L GAP43 RIMKLB A2ML1 PLOD2 PHC1 M6PR
GRIP1 PLCXD2 PAQR9 SIAH2 ARHGEF26 LOC646730 PLCH1 DSC3 HLTF GYG1 CRACR2A DDX12P LOC728715 TMEM52B LOC100128816 HLTF-AS1 GMPS EMP1 ERICH6 LINC00940 LOC100507461 RAB31 CHST2 P2RY14 MME
RARRES1 CCND2 CPB1 APOLD1 LAMP3 ROCK1P1 SLC33A1 OTOL1 P2RY1 DCP1B KCNAB1-AS2 NMD3 AICDA MFAP5 KLRG1 GABARAPL1 LOC642846 LOC100289361 KCNA1 TIGAR P2RY12 CPA3 IQCJ-SCHIP1 GPR171 MISO1
PZP GUCA1C DYRK4 LOC100287290 AKAP3 FGF6 RAD51AP1 FERRY3 FGF23 LINC00612 A2M-AS1 SCHIP1 A2M OVOS1P SPTSSB ARHGEF26-AS1 LOC100653225 TRPC6 KCNAB1 MCCC1 NDUFA9 HPS3 PEX5 HSD3B1 CLEC4A
POU5F1P3 FOXJ2 POTEC CXADRP3 MIR613 CDKN1B CACNA2D4 ACSM4 CD163L1 U2SURP LINC01559 TAS2R42 BCL2L14 IQCJ IGSF10 OLR1 EIF2A SELENOT SERP1 CLRN1 CLRN1-AS1 PZP2P MIR1244-3 LINC00987 USP14
CLEC7A IL12A ARL15 MIR614 TAS2R30 GPRC5A TAS2R43 GPRC5D LOC100129361 MIR3919 PRB2 ANKUB1 C3AR1 LRTM2 WWTR1 TAS2R45 NECAP1 SLC38A2 KCNAB1-AS1 MIR15B TRIM59 MIR16-2 CLDN11 SMC4 B4GALNT3
IFT80 SLC12A8 PRH1-PRR4 PRB3 SLC2A14 C3orf80 RAP2B TM4SF4 THOC1 CD163 GFM1 LRP6 LOC100506248 PARP11 COLEC12 COMMD2 TMEM108 LOC100507537 PPM1L STYK1 B3GALNT1 PLSCR5 TAS2R46 TAS2R31 PIP4K2C
NDUFV2 CLEC1A RNF13 MAGOHB PPM1H TAS2R68P CP LXN MIR1260B LINC00578 PFN2 LOC646903 LINC01014 TMEM183BP KLRB1 LOC100131541 MANSC1 LOC374443 CCDC77 ADIPOR2 DLGAP1-AS3 DLGAP1-AS2 DLGAP1-AS1 SLC7A14 LOC100506844
KLRA1P KPNA4 ANKRD12 ZNF705A FAM66C FAM90A1 FAM86FP CLEC4D B4GALNT1 ARHGEF25 DTX3 RALBP1 SLC26A10P PPP4R1 CLEC6A LPIN2 LOC727896 DYRK2 TIPARP-AS1 TAS2R19 AGAP2 YBX3 CCNL1 FBXL14 LINC01208
PRB1 CLEC9A LINC01252 NINJ2 LOC100128164 SEC62 CYP4F35P MFSD1 TBL1XR1 LINC00881 TM4SF18 WWTR1-AS1 LINC00880 TWSG1 CLEC4E SCARNA7 SAMD7 DNAJC19 FXR1 FLJ46066 CLEC2B CLEC2A LOC100506159 ATP23 KLRF2
OS9 PRR4 TAS2R10 PRH1 KDM5A CD69 TAS2R13 PRH2 TAS2R20 ARL14 TAS2R50 TAS2R14 ERC1 TGIF1 TM4SF1 APOBEC1 CYP27B1 METTL1 SLC2A3 AGAP2-AS1 EEF1AKMT3 MARCHF9 TSPAN31 CLEC2D LOC100505592
LINC00886 PA2G4P4 MIR3649 TIPARP TAS2R7 TAS2R8 TAS2R9 CLEC12B CLEC12A CCDC39 CLEC1B GDF3 KLRF1 NANOG NANOGNB PTPRB GPR160 CLEC4C WNT5B SHOX2 VEPH1 SLC66A1LP CLECL1 LINC00937 MLF1
MYL12A TSC22D2 MYRFL PRB4 MYOM1 LOC100049716 WNK1 ATP5MC1 TSFM KCNMB2 DCUN1D1 EMILIN2 DPPA3 CDK4 SSR3 CTDSP2 MIR26A2 PP12719 AVIL LOC100505609 RSRC1 LINC00942 LOC100130219 RAD52 MYL12B
LOC100507330 SKIL LRRC31 NDUFB5 PTX3 PRKCI LINC02877 MRPL47 LRRIQ4 CALCOCO2 MBNL1 TMEM14EP BCHE PGR USP13 TTC14 ACTL6A ART4 ATP11B TTLL6 MIR5186 ZMAT3 SOX2 LOC100288798 SOX2-OT
ARHGAP42 LRRC34 KCNMB3 MGST1 MBNL1-AS1 SMCHD1 KCNMB4 LOC100507389 PIK3CA PHC3 NLGN1 NAALADL2 LEKR1 FSHR BIRC2 MYNN TERC ACTRT3 METTL4 MYO7A ZNF639 NDC80 SPATA16 RMP64 BIRC3
PEX5L GPR19 TMEM123 SYT10 PEX5L-AS2 ZBBX CBX3P2 SLITRK3 MGP ERP27 SI MFN1 GNB4 SERPINI2 KIF5A PDCD10 WDR49 MMP20 OMP CAPN5 NAALADL2-AS3 ANGPTL5 AADACP1 MMP8 MMP27
GDPD4 PPP6R3 SERPINI1 PDE4D SUCNR1 AADACL2 CEP126 AADAC MMP7 B3GNT6 CFAP300 LINC01192 YAP1 GOLIM4 TAFA2 MECOM MIR3974 LRRC77P VPS8 RAB3IP NCEH1 EGFEM1P LOC100506191 LOC654342 MIR1263
MIR551B MTCL1 GNAL DZIP3 MIR4789 DLG2 TNFSF10 GHSR SHISA3 ATP9B NFATC1 CTDP1 SEMA5B PAK1 ECT2 CAPZA3 TMEM232 AQP11 MIR548F3 CDHR5 IRF7 ZNF236 KCNG2 PHRF1 CLNS1A
GGT8P PTCD2 SCT HTR1A DEAF1 SALL3 MAST4 CD47 CTNNA2 EPS8L2 UCHL1 TNPO1 AP3B1 TMEM80 MIR4804 RAB9BP1 LOC100505811 MIR210 LOC143666 MIR210HG RECQL POLK IAPP GOLT1B MRPS27
RASSF7 LOC645321 ACTR3BP2 SCGB1C1 LOC653486 RIC8A CIMAP1A LOC100134822 LINC01001 BET1L CERT1 LOC100131655 SLC25A46 SPX XRCC4 DRD4 CD180 PTDSS2 FAM174A ST8SIA4 MIR548P PKP2 MAST4-AS1 MIR9-2HG MIR9-2
TMEM167A SCARNA18 RNH1 POC5 PIK3R1 PARD6G SIGIRR SIRT3 FER SLC66A2 MIR3660 SREK1 ANKDD1B HMGCR GRIN2B ZNF407 PYROXD1 ANO9 LOC400661 HRAS PARD6G-AS1 LOC100505853 RNF180 RASA1 ERBIN
MBP LMNTD2 LOC692247 MARCHF3 SSBP2 SMIM21 ANKRD34B PCDHB1 ATP6AP1L PCDHB8 LSAMP MAP1B C5orf63 LOC339298 RPS23 CCNH LRRC56 LOC100133050 MEF2C TBK1 MTRNR2L2 DHFR FAM151B PKP3 TXNL4A
HSBP1L1 FBXO15 FCHO2 ZFYVE16 ADNP2 PMCHL2 PCDHA7 PCDHA6 PCDHA8 ZNF366 TIMM21 SCAMP1 GUSBP3 LOC100272216 LOC100653061 LOC728093 GTF2H2B GTF2H2C SERF1A SERF1B GUSBP15 SMA4 SMN2 SMN1 NAIP
PCDHB7 SCAMP1-AS1 ADAMTS19 PTGR3 PCDHA5 CWC27 LHFPL2 SGTB PCDHB6 PCDHA4 CHSY3 BHMT GUSBP9 GTF2H2 GTF2H2C_2 LOC647859 OCLN PCDHB5 ZNF516 PCDHB17P DLGAP1 MAML2 ANKRD30B PCDHA9 PCDHA3
B4GALNT4 PCDHB16 PCDHB2 PCDHB3 PCDHB4 RBFADN PCDHB13 PCDHA2 PCDHB18P PCDHB14 PCDHB12 PCDHB19P PSMD13 PCDHA1 TSHZ1 LNP1 ANKRD31 RGS7BP LOX SLCO6A1 RBFA USP34 PCDHGA1 PCDHGB8P SNORD138
COX7C FLJ44313 PCDHB9 PCDHB11 PCDHB10 SRFBP1 SV2C PCDHGA2 IPO11 MSH3 PCDHGA3 PCDHGB1 CMYA5 PCDHGA4 PCDHGB2 PCDHGA5 TPCN2 PCDHGB3 PCDHGA6 BDP1 PCDHGA7 DIMT1 SHISAL2B PCDHGB4 SREK1IP1
PCDHGA8 SLCO4C1 C18orf63 EXOC6B IQGAP2 F2RL2 PCDHGB5 CCNB1 MIR582 PCDHGA9 LOC100303749 LRRC70 MIR4460 TRAPPC13 SLC30A5 NBPF22P PCDHGB6 LOC100507661 SAXO4 BHMT2 PRR16 PCDHA10 TRIM23 ATG10 PCDHB15
CCDC125 PCDHAC2 MACIR LRRTM4 SLF1 CDK7 CENPH KGD4 NLRP6 VWCE MIR4803 PPWD1 WDR41 TAF9 PCDHGA10 CENPK SDHAF2 PCDHGB7 RAD17 DDB1 PGA5 ST8SIA1 ADAMTS6 PCDHGA11 SLC27A6
FBXL17 PCDHAC1 FLJ46010 FAM169A POLR3G MBLAC2 KIF2A PGGHG PCDHA11 PCDHA12 PGA3 PGA4 PCDHA13 MINAR2 ACOT12 KIAA0825 ACER3 CKMT2-AS1 ZCCHC9 SKP1 LOC728637 MYT1L MARVELD2 FTMT SERINC5
OTP F2R C2orf81 DCTN1 DCTN1-AS1 WDR54 HMGA1P8 NLN NCRUPAR PART1 EPHA3 TMEM138 CPSF7 TMEM216 SNCAIP CYB561A3 TKFC CETN3 DTWD2 RGMB-AS1 TAF7 RGMB LINC00908 GYS2 S100Z
MIR4280 CNTN5 GCNT4 DMGDH MEGF10 THBS4 NSA2 CKMT2 WDR36 TSLP LHCGR MCCC2 PCDHGA12 FNIP1 MTX3 CDKL3 SLC25A2 SNAR-H ISOC1 RTKN LYSMD3 MIR4633 CYB5A CRHBP ZBED3
SNORA47 AGGF1 ZNF474 GFM2 CRSP8P ARSB ENC1 MAP3K1 HEXB MIR1244-2 CAMK4 MCTP1 MAN2A1 INO80B-WBP1 WBP1 MOGS MRPL53 INO80B ZBED3-AS1 CDC42SE2 F2RL1 FBXO41 FBN2 RAD51D ZNF638-IT1 ZNF638
BTF3 SLC4A5 RFFL LRRC10B RAD51L3-RFFL MIR4488 DDX47 PPP2CA MIR3661 KCNN2 DIPK1C DEPDC1B CCDC142 COMMD10 NREP-AS1 PCDHGC3 ZNF429 VCAN IFITM3 IFITM1 IFITM2 IFITM5 RAPGEF6 TCF7 UTP15
ERCC8 ANKRA2 SMYD5 PRADC1 TMEM174 CD5 RMND5A GALR1 CCT7 PDE8B EDIL3 MIR5706 LMNB1 TRIM6 ZSWIM6 DMXL1 RNF103-CHMP3 FOXD1 PCDHGC4 LINC00664 STARD4 LBX2 PCGF1 LBX2-AS1 TTC31
ACSL6 HSPA4 CNDP2 ZCCHC10 NDUFAF2 CARTPT LOC100505841 CMAS PCDHGC5 VPS37C CHMP3 RNF103 ELOVL7 STARD4-AS1 TMEM109 LIG3 ADGRV1 SLC15A3 ZNF493 EPB41L4A PJA2 CHD1 SETD9 RASGRF2 SMIM15
LOC729950 TMEM171 PXDN PRRC1 SAR1B AUP1 DQX1 TLX2 HTRA2 LOXL3 PCBD2 UQCC3 UBXN1 LOC729040 NOTO FNDC8 ZNF738 SPZ1 LOC644936 KDM3A UBE2B ONECUT2 XTBD1 C11ORF48 ARHGEF28
NREP EMX1 NLE1 EFNA5 TPRKB AFF4 CCL2 TMEM132A SNCAIP-AS3 RPLP0P2 DYSF PRPF19 LOC100505878 LRRTM1 ZNF407-AS1 DOK1 LUCAT1 FSTL4 EIF2AK3 CCL7 CD8A ZNF830 APLF SYT7 LOC100289230
CCT6B ST8SIA3 EPB41L4A-AS2 INTS5 CSKMT SNORA57 GANAB FBXO48 ARRDC3-AS1 MIR3977 MIR4461 LOC100507201 NUDT12 PAIP2B SNX2 UNC45B KCTD16 MIER3 FOXI3 DCANP1 TIFAB LNPEP CCKBR CNGA4 C11orf42
FHIP1B NAT8 NAT8B MTHFD2 ZP1 CCL11 MACROH2A1 CNDP1 TICAM2 TMED7-TICAM2 LEAP2 ZNF431 LIX1 LYRM7 FERMT3 SEPTIN8 HINT1 FKBP2 TRPT1 NUDT22 VEGFB DNAJC4 LOC100289673 OR52B2 TMED7
SOWAHA M1AP SLC12A2-DT SPMIP9 CCL13 DUSP11 B3GAT3 ROM1 MTA2 EML3 LINC01023 CTXN3 CBLIF TET3 LOC1720 CSF2 IL3 SLC12A2 DDX4 RIOK2 BOLA3 STIP1 MRPL16 STX3 OR10V2P
SFXN5 CCL1 YTHDC2 RAD50 PLCB3 IL13 IL4 PTCD3 C2orf78 FECH CCL8 IL5 LOC100132330 REG1A REG1CP DIAPH1 CCNI2 SNRPG MIR4436A ANKRD36BP2 CXCL14 POLR1A OR52W1 ARRDC3 RAB11FIP5
EGR4 REG3G SPOCK1 PPP1R14B CCDC88B ALMS1 TIMCC ALMS1P1 MOB1A OR52B6 STAMBP MYT1L-AS1 CD6 DNAAF10 BOLA3-DT EIF4EBP3 MIR1289-2 TRMT112 KCNK4 CATSPERZ PRDX5 ESRRA GPR137 TUT1 KIF3A
BAD IL31RA RPIA GDF9 SHROOM1 UQCRQ MIR4778 MEIS1-AS3 MIR4264 HAPLN1 SNX24 AHNAK ZNF708 ASIC2 SPR AP3S1 EEF1G MS4A15 MIR4779 SNORD94 IMMT TCN1 TRIM3 MRPL35 PCSK1
TMEM132E-DT CYP26B1 HPX REG1B MS4A10 ZNF608 REG3A OR51I1 MZB1 PROB1 SPATA24 CDO1 ATG12 POLE4 SLC23A1 ERAP2 CATSPER3 HK2 LOC645949 TGFA EIPR1 APC VAX2 VDAC1 EPB41L4A-AS1
SNORA13 LRRN4CL BSCL2 PCYOX1 C1D SRP19 HNRNPUL2-BSCL2 NARS1 LINC01554 ADD2 OR52H1 NEUROG1 AAK1 SNORA36C SEMA4F TEX261 PAIP2 DNAJC18 ATP8B1 MIR1285-2 LOC340074 TIA1 FLJ31104 SRA1 LOC100506526
CCDC86 PTGDR2 PNO1 PPP3R1 NME5 BRD8 ELL2 FEM1C MS4A8 SLC38A9 CD8B LOC100505658 TMEM132E LOC100505549 MC1R ZFP91-CNTF TUBB3 PRDM6 TRAPPC8 ZFP91 LINC03122 SIL1 MCC ARL14EPL APBB1
MIR583 OR51Q1 GNG3 TMEM223 LPXN TMEM179B NXF1 OR5M8 RBM22 FIGLA ECSCR STING1 MS4A18 SNHG18 LOC90784 OR5M9 OR5M3 CD207 SNORD123 OR5M11 MEP1B OOSP2 ANKRD53 SMPD1 IL6ST
LOC100128857 HARS2 OR51I2 APBB3 RHOBTB3 HARS1 SLC35A4 DND1 MIR3655 WDR55 NDUFA2 IK TMCO6 KIF20A NAGK GFPT1 DCP2 MPHOSPH10 MCEE NFU1 C5orf15 CAST ATP6V1B1 TXNDC15 DBNDD1
PLPP1 AFG3L1P C2orf42 PPIC ZMAT2 NRXN1 LINC00301 HNRNPUL2 PCDH12 LOC100287413 OSBP OR10V1 DHX29 CCDC112 LDAH PATL1 PDE4DIP PROKR1 MATR3 CD14 DEF8 CENPBD1P SPMIP10 RASGRP2 PHAX
SGCD TAF6L GKN1 CLEC4F WNT8A LOC283194 LOC100129233 REEP5 NPY6RP MS4A12 HNRNPA0 YIPF5 SEMA6A ACTG2 PPP1R2B MIR3162 TTC9C FAM13B CDC23 IL9 VTRNA1-2 PGGT1B OR8U3 VTRNA1-3 VTRNA1-1
OR5M1 JADE2 DELE1 OR5M10 IRF1 LOC100130172 MTREX MTRNR2L1 MIR3936HG SLC22A4 NRXN2 MIR5687 MEIS1 DCTN4 ERAP1 LOC100509780 MPEG1 DTX4 LRRTM2 ALDH7A1 ANAPC1P1 GLYATL1 FADS3 MOCOS MS4A13
DGUOK ZBTB3 POLR2G GLRX RNF138P1 LVRN SLC25A48 HDAC3 DNAH6 MS4A1 OR51M1 DAGLA SMYD1 BOD1L2 OR7E91P TRIM36 REEP1 HBEGF PYGM GZMA FBXO38 RPRD1A FUNDC2P2 MIR4780 ETAA1
MS4A4E HRH4 LOC400682 MIR5000 CTNNA1 COLEC11 OR8K3 MS4A3 GAREM1 MIR302F BTBD18 SLC4A9 OR4D9 SELENOH IGIP MS4A4A CABLES1 FBXL21P PITX1 CHST9 C18ORF21 MYOZ3 TMX2-CTNND1 OR5AR1 TRAPPC12
RAB3IL1 LINC02900 IMPACT OR5AP2 AA06 CTNND1 ISL1 SPINK9 BMP10 KRCC1 LHX1 SNHG4 TSSK1B RPS6KA4 PDLIM4 CCDC192 SPINK7 ELP2 MS4A6A FAM111B FAM111A GABRG2 PCBP1-AS1 GAS8-AS1 GRAMD2B
STX5 TRPC7 CDC25C GFRA3 CDC42BPG PLEK OR5D13 SILC1 OR8K1 CAVIN3 SUCLG1 SNORA74A LOC642366 ADI1 KDM3B OR51B6
